GO term: mononuclear cell differentiation
Species: Xenopus tropicalis
Database: Gene Ontology annotations
Description: The process in which a relatively unspecialized cell acquires the specialized features of a mononuclear cell.
Identifier: GO:1903131
Parent terms: is a leukocyte differentiation
Child terms with annotated genes: lymphocyte differentiation (16); monocyte differentiation (1); macrophage differentiation (1); dendritic cell differentiation (2)
Aspect: biological process
Evidence codes: IEA electronic annotation

Genes annotated directly (1):
- axl (AXL receptor tyrosine kinase): acts upstream of or within, IEA

Further genes annotated to more specific terms (18):
- batf (basic leucine zipper transcription factor, ATF-like)
- cd3e (CD3e molecule)
- cd3g (CD3g molecule)
- cd79a (CD79a molecule)
- cd79b (CD79b molecule)
- csf3 (colony stimulating factor 3)
- eomes (eomesodermin)
- flt3 (fms related tyrosine kinase 3)
- itk (IL2-inducible T cell kinase)
- kit (KIT proto-oncogene receptor tyrosine kinase)
- lck (LCK proto-oncogene, Src family tyrosine kinase)
- LOC100489117
- lyn (LYN proto-oncogene, Src family tyrosine kinase)
- pir (pirin)
- rabl3 (RAB, member of RAS oncogene family-like 3)
- rag1 (recombination activating gene 1)
- relb (v-rel avian reticuloendotheliosis viral oncogene homolog B)
- tpd52 (tumor protein D52)
